# hindbrain nucleus

Organism: Danio rerio
Source: Alliance of Genome Resources curated wild-type expression
Aspect: zebrafish anatomy

Nucleus located within the hindbrain.

Genes expressed here (16):
- appb (amyloid beta precursor protein b): (Pharyngula:Prim-5, RNA in situ) PMID:11862463
- cdkn1a (cyclin dependent kinase inhibitor 1A): (Hatching:Long-pec, RNA in situ) PMID:26225764; (Pharyngula:Prim-25, RNA in situ) PMID:26225764
- cntn2 (contactin 2): (Segmentation:20-25 somites, RNA in situ) PMID:19013446
- drd2a (dopamine receptor D2a): (Hatching:Long-pec, RNA in situ) PMID:15188433
- drd2b (dopamine receptor D2b): (Pharyngula:Prim-5, RNA in situ) PMID:15188433; (Hatching:Long-pec, RNA in situ) PMID:15188433
- drd2l (dopamine receptor D2 like): (Pharyngula:Prim-5, RNA in situ) PMID:15188433; (Pharyngula:Prim-25, RNA in situ) PMID:15188433; 2 more
- drd3 (dopamine receptor D3): (Pharyngula:Prim-5, RNA in situ) PMID:15188433; (Pharyngula:Prim-25, RNA in situ) PMID:15188433
- gad1b (glutamate decarboxylase 1b): (Hatching:Long-pec, RNA in situ) PMID:29124181
- klf6a (KLF transcription factor 6a): (Hatching:Long-pec, RNA in situ) PMID:20430021; (Pharyngula:Prim-25, RNA in situ) PMID:20430021; 1 more
- mical3b (microtubule associated monooxygenase, calponin and LIM domain containing 3b): (Larval:Protruding-mouth, RNA in situ) PMID:21035094
- oxr1a (oxidation resistance 1a): (Pharyngula:Prim-15, RNA in situ) PMID:32987694
- qrfpra (pyroglutamylated RFamide peptide receptor a): (Larval:Day 5, RNA in situ) PMID:26865608
- slit1b (slit homolog 1b (Drosophila)): (Larval:Protruding-mouth, RNA in situ) PMID:22190641
- slit3 (slit homolog 3 (Drosophila)): (Larval:Protruding-mouth, RNA in situ) PMID:22190641
- st6gal2b (ST6 beta-galactosamide alpha-2,6-sialyltranferase 2b): (Larval:Day 5, RNA in situ) PMID:20855889
- trpc7b (transient receptor potential cation channel, subfamily C, member 7b): (Larval:Day 5, RNA in situ) PMID:24038627

Further genes annotated to more specific terms (187):
adcyap1a, adgrl3.1, adra2a, alcama, anos1a, anos1b, atp6v0cb, atp7a, auts2a, auts2b, b3gat1a, ca2, ca8, cadm1a, cadm1b, cadm2a, cadm2b, cadm3, cadm4, cdh6, cdnf, chata, chrna2a, chrna2b, chrna6,
chrnb4, chst10, ckbb, cnga2a, cntn1a, creb1a, crhb, crhbp, crhr1, csrp1a, cxcr4b, cyp19a1b, dbh, ddc, dkk3a, dre-mir-153a, dre-mir-221, drgx, egr2a, etv5b, fbrsl1, fev, fgf8a, foxp2, gap43,
gata3, gch1, gdnfa, gfap, gfod1, gfod2, gfra1a, gfra1b, gnrh3, grid2, grm1a, grm1b, grm3, grm5a, grm5b, grm6a, grm7p, grm8a, grm8b, hcrt, hcrtr2, hemgn, hoxb1a, hrh3, htr1aa,
htr1ab, htr1b, htr1d, htr5aa, isl1a, kcnk10a, kcnn1b, kiss1ra, l1camb, lmx1a, lmx1al, lmx1ba, lmx1bb, maoa, mchr1a, mchr1b, mdga2a, mdkb, met, mir133b, mir219.1, mir34a, mir92b, msi1b, mt2,
mtbl, myo10l1, myo5aa, nes, nhsl1b, nos1, nr4a2a, nr4a2b, olfm2a, oprd1b, oprk1, or30bt3, pcdh17, pcdh19, penka, phox2a, phox2bb, pink1, pitx3, pmch, pou3f3b, pou4f1, ppp1r1b, prickle1b, prl2,
prok2, prokr1b, prom1a, prom1b, prr12a, prr12b, prr7, prune2, pth1r, pth2ra, pth2rb, pth3r, pvalb7, pyya, reln, ret, rln3a, roraa, rxfp3.3b, septin12, septin3, septin5a, septin5b, septin8a, septin8b,
setd5, slc17a6b, slc17a7a, slc18a2, slc25a14, slc25a27, slc2a3a, slc31a1, slc6a3, slc6a4a, sncgb, spred2b, sst2, st8sia2, st8sia4, stau1, syn2a, tac1, tbx20, th, tlx3a, tmtops2a, tmtopsb, tph1b, tph2,
trh, trpc6b, txnb, ucn1, ucn3l, ucp1, ucp2, ucp3, urp1, uts2d, valopa, valopb

Identifier: ZFA:0001658
Parent terms: is a brain nucleus; part of hindbrain
Child terms with annotated genes: facial nerve motor nucleus (18); inferior olive (13); intermediate reticular formation (20); secondary gustatory nucleus medulla oblongata (1); inferior raphe nucleus (12); interpeduncular nucleus medulla oblongata (13); lateral line sensory nucleus (46); motor nucleus of vagal nerve (12); medial funicular nucleus medulla oblongata (2); nucleus isthmi (11); octaval nerve sensory nucleus (20); sensory trigeminal nucleus (12); superior raphe nucleus (26); facial lobe (27); griseum centrale (30); inferior reticular formation (10); locus coeruleus (29); nucleus lateralis valvulae (24); viscerosensory commissural nucleus of Cajal (1); abducens motor nucleus (4); nucleus of the medial longitudinal fasciculus medulla oblongata (10); trigeminal motor nucleus (23); raphe nucleus (43); octaval nerve motor nucleus (4)
